Organism: Danio rerio
Source: FishEnrichr library GO Molecular Function 2018
Set type: genes annotated to a Gene Ontology molecular function

Genes (44):
cdc42ep1a, arhgap4a, pard6ga, cdc42ep2, pak1, arhgap17b, arhgap44b, arhgap17a, cdc42ep4b, si:dkey-8e10, si:dkey-40c11, anln, rtknb, srgap2, pard6a, si:ch211-114m9, sh3bp1, pak2b, cdc42ep5, srgap1a, cdc42ep4a, pard6gb, ocrl, si:ch211-171h4, zgc:154093,
arhgdig, stxbp6l, cdc42ep3, pak2a, srgap1b, sbk3, pard6b, exoc1, si:ch211-13f8, rtkn2, si:dkey-245p14, antxr2a, arhgdia, srgap3, cdc42ep1b, si:dkey-121a11, pak6b, pak4, arhgap4b

Gene list: Rho GTPase binding (GO:0017048)
